Organism: Mus musculus
Source: Mouse Genome Informatics, Mammalian Phenotype annotations of single-gene genotypes

Genes whose perturbation gives this phenotype (3):
- Etv6 (ets variant 6): Etv6<em3Knic>/Etv6<+> PMID:37522715
- Fanci (Fanconi anemia, complementation group I): Fanci<tm1.1Itl>/Fanci<tm1.1Itl> PMID:31219578
- Prdm11 (PR domain containing 11): Prdm11<tm1.1Ahl>/Prdm11<tm1.1Ahl> PMID:23978475

Further genes annotated to more specific terms (295):
Abcg5, Abl1, Adar, Ahsp, Ang, Angptl7, Ank1, Arhgap1, Arhgap21, Arid1a, Arid3a, Arid4a, Arid5b, Asah1, Asxl1, Atf4, Atp11c, Atp4a, Atr, Babam1, Bad, Bcl11a, Bcr, Blnk, Bloc1s2,
Brca2, Brd1, Btk, Bub1b, Cbfa2t3, Cbfb, Cbl, Ccne1, Ccr2, Ccr9, Cd34, Cd72, Cd79a, Cd79b, Cdh17, Cdh5, Cdk19, Cdk5rap3, Cdk6, Cdkn1a, Cebpa, Cebpe, Chd2, Crbn, Crebbp,
Csf1, Csf3r, Ctc1, Ctsg, Cxcl12, Cxcr2, Cxcr4, Cyld, Dcc, Dck, Dclre1c, Ddrgk1, Dhfr, Dkc1, dm, Dyrk3, Ebf1, Egr1, Eif2ak2, Elf4, Ep400, Epo, Epor, Ercc1, Erg,
Ern1, Esr2, Ets1, Etv2, Fancc, Fancd2, Fbxo7, Fes, Fgf2, Fli1, Flt1, Flt3, Flt3l, Fnip1, Foxo3, Foxp3, Fubp1, Fzd9, Fzr1, Gata1, Gata2, Gfi1, Gfus, Ggct, Gimap5,
Gon4l, Gpc3, Gt(ROSA)26Sor, Hax1, Hbb, Hbb-b1, Hip1, Hmgb3, Hoxa9, Hprt1, Htra2, Icam2, Id1, Id2, Ifnb1, Ifng, Igh, Igh-J, Ighm, Igll1, Ikzf1, Il10, Il13ra2, Il2, Il2rb,
Il31ra, Il3ra, Il6, Il6st, Ing5, Inpp5d, Irf2bp2, Itga2b, Jak2, Jak3, Jam2, Jam3, Jarid2, Kat6a, Kdm5a, Kit, Kitl, Klf13, Kmt2a, Kmt2e, Kras, Lcn2, Ldha, Lhx2, Lif,
Lig1, Lig4, Lmbr1l, Lmo2, Lrfn2, Lrrc8a, Ly6a, Lyl1, Lyn, Man2a1, Matk, Matn4, Mbtd1, Mcm3, Mecom, Med30, Meis1, Mir144, Mir451a, Mirc1, Mirc11, Mmp9, Mpl, Ms4a7, Msi2,
Mxd1, Myb, Myc, Mycn, Mzb1, Nckap1l, Ncoa6, Ncor2, Nfkbia, Nlk, Nmnat3, Npm1, Nprl2, Nr3c1, Nudt15, Ociad1, Oprm1, Osmr, Pax5, Pbx1, Pclaf, Pdia6, Per2, Pfkm, Pgm3,
Phc1, Picalm, Pik3r1, Pklr, Pknox1, Plcd1, Plcg2, Pml, Pole4, Polg, Prkab1, Prkdc, Ptpn11, Ptpn2, Ptpn6, Rad50, Raf1, Rag1, Rapgef2, Rassf2, Rbl1, Rbm15, Rcor1, Rnf8, Rnh1,
Rpl27a, Rps12, Rps27l, Runx1, Sac3d1, Satb1, Scmh1, Senp1, Serpini2, Sh2b3, Sh3bp2, Sin3b, Sipa1, Slc20a1, Slc4a1, Slfn14, Slx4, Smap1, Snrnp40, Sod1, Son, Sos1, Sox17, Sox4, Sp1,
Sp3, Spi1, Spp1, Spta1, Stat1, Steap3, Syk, Tac4, Tacc3, Tal1, Tcea1, Tcf12, Tcf3, Tcf4, Tcim, Tet2, Tfrc, Tifab, Tle4, Tmcc2, Tmigd3, Tmod3, Tmpo, Tnfrsf11a, Tnfrsf11b,
Tnfrsf9, Tnfsf11, Trib1, Trp53, Tshr, Tspan3, Twsg1, Tyk2, Ufl1, Urah, Vhl, Wbp1l, Xpo7, Zbtb7a, Zfand2b, Zfp292, Zfp639, Zfpm1, Zfx, Zfyve16

Phenotype: abnormal hematopoietic precursor cell morphology
any structural anomaly of a hematopoietic cell that is a precursor of some other hematopoietic cell type
Identifier: MP:0013707
Synonyms: abnormal haematopoietic precursor cell morphology; abnormal HPC morphology; abnormal HPCs morphology
Parent terms: is a abnormal hematopoietic cell morphology
Child terms with annotated genes: abnormal megakaryocyte progenitor cell morphology (23); abnormal hematopoietic stem cell morphology (110); abnormal pro-B cell morphology (78); abnormal common myeloid progenitor cell morphology (103); abnormal common lymphocyte progenitor cell morphology (21); abnormal erythroid progenitor cell morphology (100); abnormal granulocyte monocyte progenitor cell morphology (13); abnormal megakaryocyte-erythroid progenitor cell morphology (8); abnormal hematopoietic precursor cell number (5)
